# mitochondrial dna metabolic process

Organism: Homo sapiens
Source: Harmonizome dataset GO Biological Process Annotations 2015
Set type: biological process

The chemical reactions and pathways involving mitochondrial DNA. (Gene Ontology, GO_0032042)

Genes (16):
DNA2, DNAJA3, LIG3, LONP1, MGME1, POLG, POLG2, PRIMPOL, RNASEH1, RRM2B, SESN2, SLC25A33, TEFM, TK2, TP53, TWNK

Link: http://amigo.geneontology.org/amigo/term/GO:0032042
